duodenal ulcer; helicobacter infections
Homo sapiens, Harmonizome dataset GAD Gene-Disease Associations

disease cluster belonging to disease group infection (Genetic Association Database)

Set type: disease
Association: gene-disease associations curated from genetic association studies
Measurement: genetic association by data aggregation from genome-wide association and other genetic association studies

Genes (17):
CXCL8, HLA-A, HLA-B, HLA-DRB1, IL1B, IL1RN, IL6, LTA, MMP3, MMP7, MMP9, TIMP1, TIMP2, TLR2, TLR4, TLR5, TNF
